# cellular response to X-ray

Organism: Drosophila melanogaster
Source: Gene Ontology annotations
Aspect: biological process
Evidence codes: IDA direct assay; IMP mutant phenotype

Any process that results in a change in state or activity of a cell (in terms of movement, secretion, enzyme production, gene expression, etc.) as a result of X-ray radiation. An X-ray is a form of electromagnetic radiation with a wavelength in the range of 10 nanometers to 100 picometers (corresponding to frequencies in the range 30 PHz to 3 EHz).

Genes annotated directly (4):
- lok (loki): involved in, IMP PMID:27729408
- Dsor1 (Downstream of raf1): involved in, IMP PMID:17011495
- mir-ban (bantam): involved in, IDA PMID:24675716
- Stat92E (Signal-transducer and activator of transcription protein at 92E): involved in, IMP PMID:18779571

Identifier: GO:0071481
Synonyms: cellular response to X-ray radiation stimulus
Parent terms: is a response to X-ray; is a cellular response to ionizing radiation
